Organism: Homo sapiens
Source: Harmonizome dataset Rummagene Transcription Factor Associations 2026
Set type: transcription factor
Association: gene-transcription factor associations from automated text-mining of biomedical literature
Measurement: association by text-mining

Genes (392):
ABCD4, ABHD4, ACAP1, ACBD6, ACOT13, ACOT2, ACOX3, ACSS1, ACTR6, ACY3, ADA, ADAT2, ADGRG1, ADPRM, AK3, ALDH1A1, ALKBH4, ANGEL1, ANGPT1, ANKRD28, AP1G2, APP, ARHGEF3, ARID5B, ARMH1,
ATP2A3, AUTS2, B3GNT2, BAALC, BCAS4, BCL11A, BCL2, BDH2, BEND5, BET1, BEX2, BEX3, BIN3, BKGD, BPNT1, BRF2, C16orf54, C1QTNF4, C4orf46, CA8, CALCRL, CAMK2G, CAVIN1, CAVIN2, CBX2,
CBX8, CCNB1IP1, CD109, CD200, CD34, CD3E, CD69, CD7, CD79A, CD79B, CD82, CDCA7, CDCA7L, CDK6, CEP290, CEP70, CFAP68, CHD1L, CHRM3, CHST12, CLDN15, CLEC2D, CLIP3, CLNK, CMBL,
CMTR2, CNST, CPXM1, CRACD, CREB3L4, CRHBP, CRY1, CSGALNACT1, CSNK1G1, CSTPP1, CTSW, CUTC, CXXC5, CYFIP2, CYTL1, CYYR1, DBN1, DCP1B, DLK1, DNAJC18, DNASE1, DNMT3A, DNMT3B, DPH5, DPPA4,
DVL2, EBPL, EFNA1, ELP4, EMCN, ERG, ERGIC1, ERI1, ERMP1, ESAM, EXD2, EXT2, FAM117A, FAM216A, FAM228B, FARSB, FCMR, FHIP2A, FHL1, FUT8, GATA2, GATA3, GBP4, GIMAP2, GLMN,
GNAI1, GNG11, GNL3L, GPR146, GRAP, GSTM2, GUCY1A1, H2BC11, H2BC12, H3C10, HACD1, HARS2, HDAC7, HEMGN, HLF, HMGA2, HOPX, HOXA9, HOXB2, HOXB4, HPGD, HSH2D, HTR1F, ICA1, ID3,
IFT57, IGF2BP1, IGF2BP2, IKBKE, IMPA1, INPP4B, INTS12, INTS4, IPO11, ISYNA1, ITM2A, JCHAIN, JUP, KAT6B, KCNN4, KDM5B, KIT, KLHDC2, KLRG1, KPNA5, KRABD4, KRI1, LAPTM4B, LCK, LEF1,
LMAN2L, LPIN1, LRBA, LRRC61, LRRC70, LTB, LXN, LZTFL1, MAGED1, MAP4K2, MAST4, MATK, MDK, MED17, MED21, MED9, MEIS1, MEST, MFAP2, MFAP4, MIB2, MKS1, MLC1, MLLT3, MMAB,
MMRN1, MPHOSPH9, MRM3, MRPL45, MRPS27, MSH2, MSI2, MSMO1, MSRB3, MTA3, MTMR6, MTRFR, MUL1, MUTYH, MYB, MYL6B, MZB1, NDN, NDUFAF7, NFE2, NIBAN3, NIPSNAP1, NKG7, NOG, NOP2,
NPR3, NREP, NT5C3B, NTHL1, NUCB2, NUP107, OBI1, OCIAD2, ODF2L, OXLD1, PAM, PBXIP1, PDE7A, PFKP, PGAP2, PHGDH, PIGQ, PIGU, PLAAT4, PLCB1, PM20D2, PMS2, PODXL2, POLR2C, PRKACB,
PRKCQ, PRKD2, PROM1, PRORP, PRSS2, PRSS57, PTGDR2, PTK7, PTPN7, PTPRCAP, PXDN, QTRT1, RAB13, RAB37, RAMP1, RASD1, RBPMS, RCL1, RCN1, RCN2, RDH14, RGP1, RHOBTB3, RHOH, RHPN1,
RNF220, RNF31, RPP40, RPRD1A, RRP9, S1PR4, SAMD3, SATB1, SCAI, SCMH1, SCN3A, SCO2, SCRN2, SELENOI, SEPTIN1, SEPTIN11, SERF1B, SERPING1, SETD1A, SHQ1, SLC17A9, SLC25A51, SLC2A5, SLC37A1, SLC39A8,
SLC9B2, SMAGP, SMARCAL1, SMIM24, SMYD3, SNRPN, SOCS2, SPAG16, SPATA2L, SPINK2, SPOCK2, SPTBN1, SS18, SSBP2, STAP1, STARD9, STIM1, STK26, STMN3, STRBP, SULT1C4, SUPT3H, SUPV3L1, SVIP, SYNGR1,
SYTL1, TARBP1, TASP1, TBC1D10C, TBCC, TCTN1, TEC, TESMIN, TEX30, TFDP2, TFPI, THEM6, TIE1, TIMP3, TM7SF3, TMEM106B, TMEM135, TMEM200A, TMEM254, TMEM38B, TMIGD2, TNFSF4, TNFSF8, TOX, TP53BP1,
TP53I3, TRANK1, TRH, TRIM32, TRIM5, TRUB1, TSC22D1, TSPAN2, TSPAN5, TTI1, TUBG2, UMPS, UQCC6, USP11, USP20, VARS2, VEZT, VPREB1, VWA5A, ZCCHC7, ZEB1, ZNF100, ZNF140, ZNF212, ZNF23,
ZNF254, ZNF302, ZNF420, ZNF44, ZNF444, ZNF493, ZNF506, ZNF512, ZNF521, ZNF574, ZNF576, ZNF606, ZNF711, ZNF738, ZNF74, ZSCAN12, ZSCAN18

Gene list: PMC7618435-EMS211310-supplement-Table_S1.xlsx-C2-HSC_ELP_NR5A1
Study: PMC7618435
